Phenotype: abnormal venous thrombosis
Species: Mus musculus
Database: Mouse Genome Informatics, Mammalian Phenotype annotations of single-gene genotypes
Description: any anomaly in the formation or presence of thrombi inside one or more veins, causing the obstruction of blood flow
Identifier: MP:0031158
Synonyms: abnormal vein thrombosis; blood clot in one or more veins
Parent terms: is a abnormal thrombosis
Child terms with annotated genes: abnormal hepatic portal vein thrombosis (1); abnormal kidney venous thrombosis (2)

Genes whose perturbation gives this phenotype (3):
- Bmal1 (basic helix-loop-helix ARNT like 1): Bmal1<tm1Bra>/Bmal1<tm1Bra> PMID:21799179
- Prdx6 (peroxiredoxin 6): Prdx6<tm1Pgn>/Prdx6<tm1Pgn> PMID:12732627
- Pex1 (peroxisomal biogenesis factor 1): Pex1<tm1.1Hrw>/Pex1<tm1.1Hrw> PMID:31207289

Further genes annotated to more specific terms (1):
Cfh
